regulation of D-glucose transmembrane transport
Saccharomyces cerevisiae S288C, Gene Ontology annotations

Any process that modulates the frequency, rate or extent of glucose transport across a membrane. Glucose transport is the directed movement of the hexose monosaccharide glucose into, out of or within a cell, or between cells, by means of some agent such as a transporter or pore.

Identifier: GO:0010827
Synonyms: regulation of glucose transmembrane transport
Parent terms: is a regulation of transmembrane transport
Regulates: regulates D-glucose transmembrane transport
Child terms with annotated genes: positive regulation of D-glucose transmembrane transport (5)
Aspect: biological process
Evidence codes: IGI genetic interaction

Genes annotated directly (1):
- SKS1 (putative serine/threonine protein kinase SKS1): involved in, IGI with SNF3 PMID:8948096

Further genes annotated to more specific terms (5):
SKP1, HRT1, CDC53, GRR1, CDC34
